GO0006614 srp dependent cotranslational protein targeting to membrane
Mus musculus, miEAA, miRWalk GO mature

microRNAs (3):
mmu-miR-15a-5p mmu-miR-34b-5p mmu-miR-7b-5p
